Organism: Saccharomyces cerevisiae
Source: TFLink, small- and large-scale evidence

Targets (944):
HXT16, MNN5, TFS1, BRO1, PDE1, HBT1, SWI1, EMW1, NOP56, DCR2, PLB1, HEF3, MRS6, VPS41, ERP2, AIP1, CCC1, PGM2, ASI1, CIC1, SNU13, MRPL24, SIT1, NTH2, RPL22B,
RNR1, ELO3, RPL27A, SAP1, GLO1, ARG7, SKS1, ARG3, TRS23, RMI1, PHM8, PAN5, RPL6B, AIM46, ERG8, VPS17, NRK1, COQ3, REH1, AMS1, RPL3, PHD1, JEN1, FUS1, MSC1,
ARG8, PSA1, HAP4, VPS13, FCP1, RRP9, RCK1, SDT1, PUB1, FLO1, IRC7, POP2, WWM1, TRX1, MF(ALPHA)1, HCM1, PHB1, CLB2, VNX1, RDH54, SUP35, CTF3, RAP1, SSA3, KIC1,
XRN1, YJU2, BER1, KKQ8, NCB2, FMP16, NRM1, TOS2, TKL2, SNZ2, BNA3, GAS3, TDA1, MMT1, DCS2, MPP6, FDH1, LAP2, CDC14, COQ11, APD1, SSP2, POL30, MNL1, RRF1,
RPL4B, GDH2, NUG1, GIC1, PRP19, PCK1, HMX1, SSN8, WSC2, VPS36, FOX2, UBX2, SAE2, PIN4, POL1, RSC30, FET5, RGT1, GNA1, FUR1, LTP1, ATP2, MAG2, GPI8, POS5,
CDC60, HST1, KIN82, IMA1, NMA111, SDH4, CLB3, ATE1, VID27, ARA1, DCN1, DAP1, SOD1, CCT5, TAH18, PKC1, BDS1, ARO10, MCM5, LAG2, TSR3, ERG9, NDD1, PFA3, STO1,
MRP17, GAL7, UBP15, ZDS1, FMP45, UBP13, SRO9, IRR1, RFS1, SPC3, EPT1, OAR1, TMA17, MXR2, IRC8, APM2, RAD23, UBX3, NRP1, NOP58, MEI4, TY1B-LR1, VPS55, PAM17, UBA4,
GRS1, CIN8, SSK22, BNA1, ALY2, GSY1, BBP1, FPR1, SOL2, TY1B-DR3, MEF1, ACF2, GPH1, SPT10, CAR2, WRS1, BRP1, PHO23, IMA2, DIC1, SCP1, TPS1, GSH1, IMA4, CIT2,
PLC1, PHO12, RPL2B, SAD1, UBX4, PUT2, ARN1, SUR1, RNR3, RGI2, STU1, YOP1, LSP1, TMN2, COX7, NOP13, RBD2, HMRA1, GLG1, RPS1A, TSA2, SAM3, ELP4, PRE5, YCK1,
FRT2, THR4, THI80, APA1, SWH1, MAL31, MET30, SCW10, TYE7, RPL24A, MCR1, QCR2, SWI5, TCB1, IRC6, KTR6, AIM41, MKS1, ETT1, LCL1, DAM1, CYR1, SMB1, DBF2, HAC1,
OCA5, PPZ2, TIF34, MCM2, OLE1, STF1, MATALPHA1, ADI1, IRC15, ARR3, COQ5, CCM1, SOL1, PHO85, ADE12, MHT1, UBC9, ARE2, ISM1, ICT1, RFU1, RAD6, EDE1, SRL2, ROM1,
USV1, PEA2, CTI6, TIM50, RPL10, MTR4, PIL1, PNT1, MIG1, MAK32, ADE13, MCH4, FIT2, SPR1, YOX1, NCR1, SAM4, FMP27, RTS1, RPB8, MET32, HXK1, SCP160, CAR1, BAT1,
PSK1, AGE2, MRX3, CIR2, RRT5, SYC1, THI12, CAC2, BPH1, TRP2, BAT2, HXT14, HNT1, MGR2, ALD5, FIT3, OST6, ADH3, FSH3, ATO2, HXT7, ABF2, FMP46, DSK2, ATG10,
UBC6, GLK1, CBP3, ERG20, GOR1, SLI1, CDS1, ARG5, TGL5, NDJ1, DTD1, FMP25, POX1, MATALPHA2, ALR1, NST1, REG1, REF2, MRPL50, NUP42, PHR1, TIP1, GCV1, HSP82, SPO11,
NBP1, RNP1, ARN2, TDA6, PHS1, SPG5, TOM1, STE12, BOP2, NIP1, RAD57, GSC2, SPT23, CDC20, NDI1, MET18, HAT1, ICY1, HCA4, RPL18A, GPG1, MUM3, TIM18, PHO90, CDC15,
SNU23, YEH2, PAN6, RPL20B, MIH1, PUS1, RPL21A, CDC33, CDC21, GAD1, SPL2, CGR1, SPC42, COX12, ANS1, ARD1, LYS1, IMD4, RTT101, HXT9, CUZ1, SEC5, SGV1, ASC1, ZIM17,
STB4, TAF4, TIF5, RRN9, AMD1, TUB4, OSH2, NDE1, MYO1, PHO84, YAH1, IDH1, NAT3, PAU2, SNA2, RPL16B, RPS22A, GSY2, MET8, DBF4, SEC28, VHC1, HXT6, KCS1, ALD2,
YAP7, AIM19, ARH1, GAT2, HO, SRL4, SIF2, RFC5, ARL3, CUP1-2, GEP7, YKT6, FMP40, LOS1, PIC2, RDL1, SMF1, SPC110, LDS1, PEX1, TYR1, SCT1, IRC24, ECM29, SER2,
MAK10, HSL7, GVP36, DSF1, RSR1, APN1, SAY1, MAD2, MNN1, AXL2, FOL2, DSE1, HOT1, ADE17, SYG1, MNE1, CUE5, RPP1, ENP1, MOT1, AVT6, TMA20, SHE4, SUL1, MID2,
BXI1, SML1, PSY2, SLY1, TBS1, NAB6, ARO8, VEL1, HIM1, STP3, RGI1, AYT1, CKB2, TRM12, NQM1, BNA6, PRM2, RTA1, VID30, SNF5, GLO2, AGC1, BAP3, POL2, FAD1,
ADY3, IMA3, MEF2, VID24, YME2, CRS5, PUT1, MUP1, YSW1, HTL1, ZPS1, FYV10, NCE103, SPS100, KRE33, PHO89, MRPL17, CSI2, EEB1, SMC5, RPL21B, PTA1, OM14, SPE3, RAD1,
TY1B-PL, PRY2, RSM18, HFI1, RCM1, PET18, RPP0, ESC1, SSP1, ISF1, TDA7, ALK1, GPA1, RPL13A, SPG1, HMG2, ATG5, RPL31A, RTF1, MSH2, ADP1, COQ4, GAC1, SPH1, RRP3,
ATP25, GAL2, SRV2, AIM17, DAT1, SNA3, ADK1, BMH2, GAS1, IMO32, SVS1, UIP3, TUB3, YLH47, HEM1, AGX1, ATG36, NPR1, MDH3, SCL1, ERG27, HXT1, REG2, RAV1, PAU20,
HRB1, CAP1, MAL11, SNZ3, SAS3, VCX1, MTC7, LEU5, CIT1, PET111, ASN1, BCY1, PDA1, IGD1, HIS5, ATF1, RPL34A, CSF1, DLD1, MRP1, PDR17, MAK16, HIR3, MPC3, HXT13,
ERO1, ESA1, YCF1, RPL7A, HUT1, HXT5, GET3, SHH3, HXT3, PEX6, OPT1, VHR2, YPS1, ILV3, KRE28, POP7, LEE1, NNT1, PRM3, ASI3, ECM4, TPO1, MRP2, FRE1, ADE1,
SKY1, URB1, ARG4, OM45, AGP3, AFG2, PTR3, MTD1, SWC3, UGP1, TIS11, HXT12, UTP14, OYE2, ZRT1, CCH1, HPF1, FZF1, HST3, SIP2, MRX9, CEM1, MMP1, HOG1, AQR1,
HRP1, ABZ2, RVS167, MRX7, CLB1, GCY1, MSB3, PLB2, MIG2, CTH1, SER1, QCR10, MAS2, TUL1, RPL7B, PUT3, MDM20, GLC3, AKR1, ROT1, SPT3, SHE2, BUD17, ERG13, HXT15,
SMY1, RPN11, CDC123, ATH1, POR1, PCL2, GYP1, ACS1, ERG3, LEU1, ATG33, GLO4, RBK1, SPO21, UTP13, END3, FEX1, PNS1, MDM10, GPX2, SGS1, YPK9, YDC1, RIP1, MPS1,
DIB1, MRX6, GRE1, MRT4, KRE6, GIC2, YIG1, COS111, DCP2, MAM1, AGP2, RRT8, AAC1, CRR1, DPL1, CIK1, RPL17B, THS1, DAN4, THG1, PEX18, MET14, CST26, BAP2, MIF2,
POT1, MAK31, PHO11, CUP1-1, VTH2, RRT1, RPL20A, MTH1, GPM3, RKM1, SSO1, GLC7, DIT2, NVJ1, ARR2, TAF1, VPS34, MRX12, DDR48, BDH1, BUD22, MMS4, RIX7, YAT1, JLP1,
PFF1, IST2, TPO5, TUF1, YCT1, PAU5, HIS7, COG5, OXR1, BPT1, TRP3, HMRA2, ATG34, STF2, MUD1, GNT1, WHI2, UPS2, PDC6, SPO23, YPC1, HXT4, MAC1, MSS1, NGR1,
RPL38, SRO77, TOS6, ARO2, BDH2, YHB1, CAD1, TRX2, ALG1, NOB1, UTP6, ARG1, ARI1, ICL2, HOM2, NRG1, ADH7, SPO14, RRP7, INP54, DNL4, MIG3, TGL4, CLB5, TIP20,
AAT1, GLN1, PNG1, SQS1, BNI4, ACO2, PHM7, SED5, RPL15A, VIK1, SDO1, THI13, DDI3, HOT13, SKN1, PHO5, IWR1, BIR1, PRP39, PCL1, RPL16A, RRT13, ELA1, SCD5, GCV3,
PUG1, GDB1, YAT2, CMK2, SUT2, ECI1, CAT5, SCO1, MSN4, GCV2, HRD1, EMC4, HXT2, GDH3, UPC2, PRB1, IMP4, PDR16, UME6, GUT2, ZPR1, YBT1, MET2, SPO7, SPP382,
CDH1, JAC1, KTI12, AFT2, ILV2, MNN4, POL12, BOL1, GGA2, ARO4, ALT1, RKM4, FAR3, COX10, SPT20, HPT1, IRA1, PCL8, ADY2, THI11, CLA4, CTR1, SQT1, CEF1, PMP3,
RPL2A, NYV1, FRM2, APE3, BTN2, CRF1, RPL6A, MIP6, IFH1, PBI2, GND2, THI5, PRR1, RRG7, RAM2, NUP53, PTK1, PRT1, AAD3, LYS9, CLG1, FIG1, RRP14, SPC29, CIN2,
DCP1, PMA1, MTF2, RNH201, ISR1, RAD53, GRH1, NDE2, MRS4, MDS3, GDI1, EFM3, UFD4, RPS0A, ARK1, NTG1, RAS2, UTR2, SEC20, MMM1, TTI2, YTA7, MRPL40, EMP47, MRK1,
CAT8, HNM1, GTT2, SOL4, DIA3, TOS1, RAD5, SER3, NCL1, IQG1, FAA2, HFD1, CYC3, RHO2, RPL4A, ADD66, TUM1, SUT1, DEF1

Transcription factor: ARR1 (Arr1p)
